ATRN (Homo sapiens): relations recorded in curated interaction databases

ATRN interacts with ANKRD46 (BioGRID) [PMID 33961781, 35271311]; AP1M2 (BioGRID) [PMID 33961781]; ASIP (BioGRID) [PMID 33961781]; BTNL2 (BioGRID) [PMID 33961781]; BTNL8 (IntAct/BioGRID) [PMID 26186194, 28514442, 33961781]; CANX (BioGRID) [PMID 35271311]; CLEC4A (BioGRID) [PMID 33961781]; COPS5 (IntAct/BioGRID) [PMID 18230642, 18624398]; CRIPTO (BioGRID) [PMID 33961781]; CRISP2 (BioGRID) [PMID 33961781]; CST11 (BioGRID) [PMID 33961781]; CUL3 (BioGRID) [PMID 35563538]; DEFB135 (BioGRID) [PMID 33961781]; DHDH (BioGRID) [PMID 33961781]; DLK1 (BioGRID) [PMID 33961781]; DNASE1L1 (BioGRID) [PMID 33961781]; DYRK1A (IntAct) [PMID 35914814]; EDN3 (BioGRID) [PMID 33961781]; ELSPBP1 (BioGRID) [PMID 33961781]; EPHA7 (BioGRID) [PMID 33961781]; FBXO2 (BioGRID) [PMID 33961781]; FBXO6 (BioGRID) [PMID 22268729]; GGH (BioGRID) [PMID 33961781]; HNRNPL (BioGRID) [PMID 28611215]; IGFL3 (BioGRID) [PMID 33961781].
ATRN interacts with LGALS1 (BioGRID) [PMID 33961781]; LY86 (BioGRID) [PMID 33961781]; LYPD1 (BioGRID) [PMID 33961781]; LYZL1 (BioGRID) [PMID 33961781]; MANEA (BioGRID) [PMID 33961781]; MGRN1 (IntAct/BioGRID) [PMID 28514442, 33961781]; NCR3 (BioGRID) [PMID 33961781]; NDP (BioGRID) [PMID 33961781]; PATE1 (BioGRID) [PMID 33961781]; PTGES2 (BioGRID) [PMID 33961781]; PTPRK (IntAct/BioGRID) [PMID 26186194, 28514442, 33961781]; RNF123 (BioGRID) [PMID 29676528]; RNF157 (BioGRID) [PMID 28655764, 33961781]; RNF4 (BioGRID) [PMID 29180619]; SDF2L1 (BioGRID) [PMID 33961781]; SFTPC (BioGRID) [PMID 33961781]; SLURP1 (BioGRID) [PMID 33961781]; SMPD1 (BioGRID) [PMID 33961781]; ST14 (BioGRID) [PMID 33961781]; TAFAZZIN (BioGRID) [PMID 33961781]; TGOLN2 (BioGRID) [PMID 35696571]; TMEM106B (BioGRID) [PMID 33545068]; TMEM9B (BioGRID) [PMID 33961781]; TMPRSS4 (BioGRID) [PMID 34709727]; TRIM67 (BioGRID) [PMID 36215168].
ATRN interacts with VIRMA (BioGRID) [PMID 29507755]; XRN2 (BioGRID) [PMID 15231747]; ZNF408 (BioGRID) [PMID 15231747].